Organism: Homo sapiens
Source: Harmonizome dataset HuBMAP ASCT+B Augmented with RNA-seq Coexpression
Set type: cell type
Association: gene-cell type associations from curated genetic association studies
Measurement: association by various assays and literature curation

Genes (9):
JCHAIN CLEC4C CD19 GZMB SERPINF1 IL3RA CD14 FCGR3B NCAM1

Gene list: Blood_CT2_Plasmacytoid Dendritic Cell
